Organism: Mus musculus
Source: Rat Genome Database disease ontology annotations
Evidence codes: IAGP association of genotype and phenotype; IMP mutant phenotype; ISO sequence orthology

Genes annotated directly (8):
- Alx1 (ALX homeobox 1): IMP PMID:8673125
- Cc2d2a (coiled-coil and C2 domain containing 2A): ISO from ClinVar PMID:25741868
- Cecr2 (CECR2, histone acetyl-lysine reader): IAGP from MouseDO
- Efna5 (ephrin A5): IAGP from MouseDO
- Lmo4 (LIM domain only 4): IAGP from MouseDO
- Mtrr (5-methyltetrahydrofolate-homocysteine methyltransferase reductase): susceptibility, ISO PMID:26045171
- Rpgrip1l (Rpgrip1-like): ISO PMID:17558409
- Trim36 (tripartite motif-containing 36): ISO from CTD; ISO from ClinVar

Further genes annotated to more specific terms (8):
- Nuak2 (NUAK family, SNF1-like kinase, 2)
- Cep55 (centrosomal protein 55)
- Nde1 (nudE neurodevelopment protein 1)
- Mthfr (methylenetetrahydrofolate reductase)
- Mtr (5-methyltetrahydrofolate-homocysteine methyltransferase)
- Wdr81 (WD repeat domain 81)
- Flvcr2 (feline leukemia virus subgroup C cellular receptor 2)
- Mthfd1 (methylenetetrahydrofolate dehydrogenase (NADP+ dependent), methenyltetrahydrofolate cyclohydrolase, formyltetrahydrofolate synthase)

Disease: anencephaly
A congenital nervous system abnormality characterized by failure of the anterior neuropore to close resulting in partial or complete absence of the cranial vault accompanied by absence of overlying tissues, including the brain and cerebral hemispheres, skull and scalp.
Identifier: DOID:0060668
Synonyms: anencephalia; anencephalias; anencephalus; ANPH; aprosencephalies; Aprosencephaly
Parent terms: is a neural tube defect; is a congenital nervous system abnormality; is a Abnormalities, Severe Teratoid
Child terms with annotated genes: hydranencephaly (4); Folate-Sensitive Neural Tube Defects (4); Anencephaly 2 (1); Anencephaly 1 (1)
